Disease: D-bifunctional protein deficiency
Species: Rattus norvegicus
Database: Rat Genome Database disease ontology annotations
Description: A peroxisomal disease characterized by, in severe cases, infantile-onset of hypotonia, seizures, and abnormal facial features with most dying before age 2 years that has material basis in homozygous or compound heterozygous mutation in the HSD17B4 gene on chromosome 5q2.
Identifier: DOID:0090031
Synonyms: 17-BETA-HYDROXYSTEROID DEHYDROGENASE IV DEFICIENCY; DBP deficiency; PBFE DEFICIENCY; peroxisomal bifunctional enzyme deficiency
Parent terms: is a 17-beta hydroxysteroid dehydrogenase 3 deficiency; is a peroxisomal disease
Evidence codes: ISO sequence orthology; ISS sequence or structural similarity

Genes annotated directly (3):
- Brat1 (BRCA1-associated ATM activator 1): ISO from ClinVar PMID:16385454
- Glb1 (galactosidase, beta 1): ISO from ClinVar PMID:10338095
- Hsd17b4 (hydroxysteroid (17-beta) dehydrogenase 4): ISO from OMIM; ISO from ClinVar PMID:10400999; ISO PMID:9345094; 1 more | severity, ISO PMID:16385454
